microRNA set: ERBB2 Regulates Cell Motility
Species: Homo sapiens
Database: miEAA, miRPathDB Reactome mature

microRNAs (20):
hsa-miR-125a-5p hsa-miR-125b-5p hsa-miR-133a-3p hsa-miR-133a-5p hsa-miR-133b hsa-miR-145-5p hsa-miR-146a-5p hsa-miR-146b-5p hsa-miR-185-5p hsa-miR-193a-3p hsa-miR-200b-3p hsa-miR-200c-3p hsa-miR-22-3p hsa-miR-2861 hsa-miR-301a-5p hsa-miR-4642 hsa-miR-541-3p hsa-miR-592 hsa-miR-597-5p hsa-miR-6881-5p
